FOXJ1 (forkhead box J1)
Homo sapiens, ChEA3, Enrichr query co-occurrence library

Content: the 300 genes that most often appear with the factor in gene lists submitted for enrichment analysis

Co-occurring genes (299):
EGR1, FOS, DLEC1, CELSR1, TPPP3, DDIT4, AURKB, BHLHE40, PTP4A3, CDKN1A, CXCL10, CXXC1, THBS1, NPPC, LRIG1, ITGB4, TINAGL1, PXDN, COL1A1, MRTFA, SOX9, MYB, ID1, CCN2, CACNA1A,
SOX2, CXCR4, PPP1R1B, HOOK2, SOCS3, LCN2, KRT18, APOE, ATF3, CCN1, FZD9, RSPH1, NCOA3, PROM1, FGFR3, FOSB, ADAMTS1, ID3, MLF1, CLU, CCL2, GDF15, IGFBP2, IGFBP5, ZMYND10,
HECA, IGFBP3, GADD45G, CKB, EGR2, CA2, JUN, DDR2, HSPB1, NOL3, TIMP3, BMP7, IER3, CYP1B1, DUSP4, KRT8, MLF2, PLPPR3, SPARC, TNC, FGFR2, JUNB, KLF4, TGFB2, SGK1,
SERPINB8, DUSP6, COL18A1, NR4A1, KCNH2, C3, LPAR1, CLDN3, CDKN1C, GPRC5C, S100A6, LOXL2, CRLF1, LGALS12, WFDC2, SEMA6A, CD44, BTG2, MYCN, VIM, DUSP12, AHNAK, HOOK1, GADD45B, GSN,
MYC, WNT7B, DHRS3, MSX1, CSTB, SERPINE1, HSPA2, DDR1, TGFBI, SOX4, CFAP45, IFITM3, ETV4, GATD3, SLC16A3, LGALSL, CP, ENPP2, CSF1, SERPINE2, CHEK2, EPCAM, FST, TNS1, MAPK15,
VSIG2, MT2A, CADPS2, PLEKHB1, CCND1, INSM1, TUBB2B, AQP1, FOXA1, SMIM29, HHAT, ADGRG1, COL5A1, TESC, FLNC, EPAS1, TGM2, FOSL2, VGF, EMP1, ARID4A, ZFP36L1, CLIC6, CEBPD, ENKUR,
COL1A2, RGMA, CRYAB, UNC5B, DLL1, PTGDS, DNALI1, LRRC23, LGALS1, IL33, FABP5P1, TNFAIP2, ZBTB16, PLTP, SPON1, MCAM, ALPL, FZR1, NGFR, EFNA2, ANK1, RGS16, REXO2, S100G, STRA6,
DPYSL2, HES6, EFNB2, IRX3, EGR3, SULF1, GATA3, CTXN1, DYNLRB2, LIF, MMP14, SHISA2, ITM2C, FN1, HSPB8, CCDC40, ZIC2, DUSP5, GJA1, ID2, MUC1, BCAT2, LGALS3BP, RGS2, SYT13,
NNAT, LOXL1, ATP1B2, CRIP2, POLR2D, LFNG, ELF3, CNTN1, NR2F1, EPHA2, IGFBP4, KIF1A, NRP1, TAGLN, BIRC5, SFRP1, FZD2, PGF, SPAG6, EFEMP1, TEKT1, CEBPB, PKN1, PTPRU, CGNL1,
C1QTNF1, CNRIP1, PCDH8, SELENOP, CAPSL, MDK, LEF1, SORCS2, FBLN2, RRAD, ST6GALNAC2, ALDH1A3, EPHX1, ADM, CREB3L1, NPTX2, CRYM, MRC2, CLDN4, AEBP1, SDC4, MELTF, GEM, EZR, CIMAP3,
RPRM, S100A4, SLC7A5, SPOCK2, MNS1, PIPOX, DTNA, FOSL1, AKAP12, CD74, MYH7B, GPRC5B, ICAM1, SLC7A11, TEKT2, CXCL12, LBP, EDNRB, GAS6, NTN1, SPHK1, NME5, COL9A3, MMP9, MKI67,
KRT19, ESPN, TJP3, SOX11, PDGFB, MYCL, TPM1, NELL2, SOX8, NES, CHD6, MARCKSL1, ANXA1, UCP2, PRSS23, LGALS3, TNFRSF12A, ACTA2, ATP1A2, SULF2, CALML4, LTF, SLC2A1, SNAI1
